# RFX6 (regulatory factor X6)

Organism: Homo sapiens
Source: ChEA3 tissue library, breast
Content: genes co-expressed with the factor in samples of this tissue

Co-expressed genes (300):
KRT4, SPATA31F1, UNC13B, CYP2G1P, PROKR2, MS4A8, CDHR5, MTCL3, SLC38A11, PREP, EEF1DP2, CRYBA2, VWA5B2, CTC-451A6.5, RIMBP2, DPEP1, SLC18A1, MBD3L2, PRODH2, CHGA, CALY, GOLGA8M, GBA2, EPS8L3, CASR,
TTLL6, CENPIP1, KCNH6, SNTG1, HOXC12, MS4A13, SPTBN4, PA2G4P3, SLC34A3, NAT2, RP1-102G20.2, RNF7P1, HDAC2, USH1C, ADGRG4, DPPA3P3, CLEC12B, EXTL2P1, GOLGA6L5P, PHKG1P4, MTND1P3, VTCN1, CELF3, CIROZ, AC004866.3,
COX5BP8, RP11-268G12.2, OR10K1, OR4V1P, RP11-280K24.6, RP11-380I20.2, DPPA3, RP11-33E15.1, RPL21P54, CCT4P2, AC006499.7, CTB-25J19.1, RAD1P1, SRRM3, TUBE1, RP11-666A1.7, RP11-805L22.1, C2orf69P3, RP11-305O4.2, BRD7P1, C4BPAP2, RP11-433B3.1, ZDHHC20P2, RP11-56P9.8, DHFRP2,
RP11-86K22.1, GAPDHP47, HEYL, RP11-5P18.3, MCCD1, OR4A2P, VDAC1P12, RP11-494I9.1, TEX14BP, MTCO1P2, CYCSP5, BAIAP3, RP11-983G14.2, RP11-274E7.1, LIPT1P1, NKX2-2, ARMH2, PTPRN, SCGB1D5P, UBQLN1P1, RP11-241F15.3, CLK2P1, RP11-313I2.6, RP11-566K19.5, SPINT4,
SPNS2, RNF38, PSMD10P3, RP11-626K17.2, MRPS16P2, AC009969.1, RP1-128O3.6, RAD21, RP11-417J1.3, CTA-369K23.1, KCTD10P1, SLITRK2, IGLV3-10, ASGR1, ATG5, MTCO3P27, IGKV1D-8, AL596220.1, SNX3, MYORG, RP11-462B18.3, HNRNPMP2, MRPS18CP6, RP1-197O17.3, RP11-1037D22.1,
SLC4A1APP2, RP6-166C19.16, ABITRAMP1, CTB-147N14.7, GTF3AP5, KRABD5P1, GRIN2C, RPS27P26, ZNF355P, CHMP4C, IGLV3-12, ARL5AP4, NECTIN4-AS1, SNX16, TVP23CP2, RP11-358N4.5, HMGB3P9, ATP5F1AP4, RP11-60E8.3, RASA4B, RP11-774G5.1, TMPRSS2, RNF114, MTND3P16, RP11-3D23.1,
LSM1P2, RP11-388K12.3, RFPL4AP3, RP11-10A7.1, DEFB127, MTND4LP12, RP1-215K18.4, CTD-2347I17.1, OSBPL9, TRIM64, CTD-2293H3.3, OR11H5P, MTCO2P20, IGLV1-41, GXYLT1P2, ARMH1, CTD-2151A2.3, ATP4B, ZC2HC1B, PGBD4P5, MTND5P11, PTGES3P5, RPL19P14, MRPS6P4, AF228730.8,
SHLD2P2, MYOM3, RP11-16E18.1, RP11-843B15.1, TXNP2, SPINK9, CTD-2194M22.1, OR5AC4P, CTC-287O8.1, DEFB105A, PDSS2, CACNA1C, KRTAP19-9P, RP11-554L12.2, RP11-355B11.1, GS1-600G8.4, NPM2, RP11-685B14.3, CTD-2015H6.2, RP1-37N7.6, SLCO6A1, RP11-397G17.1, RP11-756P10.7, RP3-416J7.1, RP11-728D14.6,
RP11-134C1.1, RP11-25L5.2, CMAHP, RP11-52B19.1, AGTR2, RP11-259P15.4, CAMK2B, MUSTN1, HERC2P7, RP11-89C3.2, TAFA4, RP11-535E8.2, RP11-74D7.1, NF1P1, ACTR3BP5, AC092646.2, KMO, VN1R25P, MYO7B, RP11-316E14.2, GHC-1077H7.2, PWWP2AP1, PNPT1P2, NUDT16L2P, STXBP5L,
MTND6P11, MTND4LP25, RP11-197P3.1, RGS7BP, EFCAB6, KRT8P15, RP11-428G5.6, NACAD, CTD-2207O23.12, ENPP7P1, CNTNAP5, DUSP8P5, CH17-472G23.4, GS1-466O4.2, RP11-204E4.4, RP3-491M17.1, ARHGAP42P2, CROCCP2, RP11-697G4.4, PRPS1P1, RP11-499P1.1, HACE1, OR6C71P, GPR88, IGLV2-18,
RP1-81D8.5, AC104651.3, CEACAMP10, SI, TECRL, AC009091.1, RP11-393B14.2, RP11-295P22.2, CCDC158, AC015922.7, ANKRD20A8P, RP11-91J3.1, KRT40, SEC63, RP11-303G3.10, FAM91A3P, TSPYL4, HMGB1P32, SUPT4H1P2, KCNH5, MRGPRX2, CYP3A5, KIR2DL3, RP11-274B21.4, PRAG1,
RP1-91J24.1, TAS2R7, ARL2BPP8, RUNX1T1, GPATCH11P1, HMGB1P19, AB019438.66, OR51I2, RP11-356M17.1, CYP2F1, RP11-307N16.6, CXADRP2, KB-1247B1.1, LARP7P4, CTC-429C10.7, ERICH3, MTCO2P19, FEV, IGLV3-32, SAMD12, AC023283.1, LRG1, DELEC1, TRIM43CP, CCDC188
